Organism: Gallus gallus
Source: Gene Ontology annotations
Aspect: cellular component
Evidence codes: EXP inferred from experiment; IBA biological aspect of ancestor; IDA direct assay; IEA electronic annotation; IMP mutant phenotype; ISA sequence alignment; ISM sequence model; ISS sequence or structural similarity; NAS non-traceable author statement; TAS traceable author statement

Genes annotated directly (86):
- AGRN (agrin): is active in, IBA | located in, IMP PMID:8522611; IDA (part of vitreous humor) PMID:9151673; TAS
- ALB (albumin): located in, IDA PMID:1310111; IDA PMID:21147258; IDA PMID:2746374; IEA
- ANP32B (acidic (leucine-rich) nuclear phosphoprotein 32 family, member B): located in, IDA PMID:9215533
- APOA1 (apolipoprotein AI): located in, IDA PMID:12891703; IDA (part of seminal fluid) PMID:25086240; IEA
- ART1E (ADP-ribosyltransferase 1E): located in, IDA PMID:9010772; IEA
- ART1F (ADP-ribosyltransferase 1F): located in, IDA PMID:9010772; IEA
- AvBD10 (avian beta-defensin 10): is active in, IBA | located in, IDA (part of seminal fluid) PMID:25086240; IEA
- AvBD9 (avian beta-defensin 9): is active in, IBA | located in, IDA (part of seminal fluid) PMID:25086240; IEA
- BGLAP (bone gamma-carboxyglutamate protein): is active in, IBA | located in, EXP PMID:6792200; IEA
- C1QA (complement C1q A chain): is active in, IBA | located in, TAS; IEA
- CASP7 (caspase 7): is active in, IEA; ISS | located in, IEA
- CER1 (cerberus 1, DAN family BMP antagonist): is active in, IBA | located in, IDA PMID:10499580; IEA
- CKB (creatine kinase B): is active in, IBA | located in, IDA PMID:8525081
- CNTF (ciliary neurotrophic factor): is active in, IEA | located in, IDA PMID:1610564; IEA
- CNTFR (ciliary neurotrophic factor receptor): is active in, IEA; ISS (part of CNTFR-CLCF1 complex) | located in, IEA
- DRAXIN (dorsal inhibitory axon guidance protein): is active in, IBA | located in, IDA PMID:19150847; IEA
- ENGASE (endo-beta-N-acetylglucosaminidase): located in, IDA PMID:16721662
- EPGN (epithelial mitogen): is active in, IBA; IEA
- EVA1C (eva-1 homolog C): colocalizes with, IBA; IEA
- EXFABP: located in, IDA PMID:10777107; IDA PMID:12891703; IDA PMID:9683528; NAS PMID:12479589; 4 more
- FGA (fibrinogen alpha chain): located in, EXP PMID:10737772; EXP PMID:11601975; IEA
- FGB (fibrinogen beta chain): located in, EXP PMID:10737772; EXP PMID:11601975; IEA
- FGF2 (fibroblast growth factor 2): is active in, IBA | located in, IDA PMID:16916506; IDA PMID:7748784; ISS; IEA
- FN1 (fibronectin 1): located in, IDA (part of blood plasma) PMID:9739157; IEA
- FST (follistatin): is active in, IBA | located in, IDA PMID:7576634; IEA
- GH (growth hormone): is active in, IBA | located in, IDA PMID:16253250; IEA
- GNRH1 (gonadotropin releasing hormone 1): is active in, IBA | located in, IDA PMID:7050119; IEA; ISS
- GSTA3 (glutathione S-transferase alpha 3): located in, IDA (part of seminal fluid) PMID:25086240
- HBA1 (hemoglobin subunit alpha 1): located in, IDA (part of seminal fluid) PMID:25086240
- HBB: located in, IDA (part of seminal fluid) PMID:25086240
- IGF1 (insulin like growth factor 1): is active in, IBA | located in, IDA PMID:11404306; IDA PMID:21325373; IDA PMID:2272467; IEA
- IGF2 (insulin like growth factor 2): is active in, IBA | located in, IDA PMID:2272467; IEA; ISS
- IHH (indian hedgehog): is active in, IBA | located in, IDA PMID:10976986; IDA PMID:9268735; ISS; IEA
- IL10 (interleukin 10): is active in, IBA | located in, IDA PMID:15294985; IEA; ISS
- INFG (interferon gamma): is active in, IBA | located in, IDA PMID:12902481; IEA
- INS (insulin): is active in, IBA | located in, IDA PMID:16253250; IDA PMID:21325373; IDA (part of cellular response to starvation) PMID:22771832; IEA
- LCAT (lecithin-cholesterol acyltransferase): is active in, IBA | located in, EXP PMID:7592817; EXP PMID:8820107; IEA
- LECT2 (leukocyte cell derived chemotaxin 2): located in, IDA PMID:9010772
- LEP (leptin): is active in, IBA | located in, IDA PMID:15907812; IEA
- LOC107051134 (creatine kinase M-type-like): is active in, IBA | located in, IDA PMID:8525081
- LYZ (lysozyme): is active in, IBA | located in, IDA PMID:10875774; TAS PMID:272676; NAS PMID:721826; IEA
- MBL2 (mannose binding lectin 2): located in, TAS; IEA; ISS | is active in, IBA
- MDH1 (malate dehydrogenase 1): located in, IDA (part of seminal fluid) PMID:25086240
- MEPE: located in, IDA PMID:10551857; IDA PMID:10875774; IDA PMID:15535969; IDA PMID:17364661
- MINPP1 (multiple inositol-polyphosphate phosphatase 1): is active in, IBA; IEA; ISS | located in, ISS; IEA
- MMP2 (matrix metallopeptidase 2): is active in, IBA | located in, IDA PMID:17604018; IEA
- MSTN (myostatin): is active in, IBA | located in, IDA PMID:17362950; IEA
- NELL2 (neural EGFL like 2): is active in, IBA | located in, IDA PMID:15183717; IEA
- NME2 (NME/NM23 nucleoside diphosphate kinase 2): located in, IDA (part of seminal fluid) PMID:25086240
- OLFM1 (olfactomedin 1): is active in, IBA | located in, EXP PMID:10783240; ISS; IEA
- OVAL (ovalbumin (SERPINB14)): is active in, IBA | located in, NAS PMID:721826; TAS; IEA
- OVALY (ovalbumin-related protein Y (SERPINB14B)): is active in, IBA | located in, IDA PMID:16428832; IEA
- OVOA (ovomucin subunit alpha): located in, IDA PMID:5119791; IEA
- OVOB (ovomucin subunit beta): located in, IDA PMID:5119791; IEA
- P01875: located in, TAS
- P04210: located in, TAS
- P20763: located in, TAS
- P85000: located in, IDA (part of seminal fluid) PMID:25086240; IEA
- PRDX6 (peroxiredoxin 6): located in, IDA (part of seminal fluid) PMID:25086240
- PRL (prolactin): is active in, IBA | located in, IDA PMID:17045993; TAS PMID:19540238; TAS PMID:7772235; TAS PMID:8902221; 2 more
- PTH (parathyroid hormone): is active in, IBA; IEA | located in, IEA; ISS
- Q9PRS8: is active in, IBA | located in, IDA PMID:10410246; IDA PMID:10875774; TAS PMID:15263013; IDA PMID:17364661; 2 more
- RARRES1 (retinoic acid receptor responder 1): is active in, IBA | located in, IDA PMID:10875774; IDA PMID:17364661; IEA
- RBP4 (retinol binding protein 4): is active in, IBA | located in, IDA PMID:1310111; IDA PMID:2746375; IDA PMID:7548118; IDA PMID:805200; 4 more
- RELN (reelin): located in, IEA; ISS | is active in, ISS
- SCT (secretin): located in, EXP PMID:7460928; IEA; ISS
- SEMA3A (semaphorin 3A): located in, IDA PMID:18039974; IDA PMID:9331347; TAS; IEA | is active in, IBA
- SEMA3C (semaphorin 3C): is active in, IBA | located in, IDA PMID:9331347; IEA
- SEMA3D (semaphorin 3D): is active in, IBA | located in, IDA PMID:9331347; IEA
- SEMA3E (semaphorin 3E): is active in, IBA | located in, IDA PMID:9331347; IEA
- SERPINI1 (serpin family I member 1): is active in, IBA | located in, IDA PMID:8670795; IDA PMID:9442076; IEA
- SHH (sonic hedgehog): is active in, IBA | located in, IDA PMID:10976986; NAS PMID:8269518; IDA PMID:9268735; IEA; 1 more
- SLC2A14 (solute carrier family 2 member 14): located in, IDA (part of seminal fluid) PMID:25086240
- SPINK5 (serine peptidase inhibitor, Kazal type 5): located in, EXP PMID:22010862; TAS PMID:3571241; IEA
- SPINK7 (serine peptidase inhibitor, Kazal type 7 (putative)): located in, TAS PMID:272676; NAS PMID:721826; IEA
- TF (transferrin (ovotransferrin)): is active in, IBA | located in, IDA PMID:10777107; IDA PMID:10875774; IDA PMID:15323571; IDA PMID:16721662; 4 more
- TGFB2 (transforming growth factor beta 2): is active in, IBA | located in, IEA; ISS; ISA PMID:10401723
- TPT1 (tumor protein, translationally-controlled 1): located in, ISS
- TSKU (tsukushi, small leucine rich proteoglycan): located in, EXP PMID:15363410; IEA; ISS
- TTR (transthyretin): located in, IDA PMID:1310111; IDA PMID:21147258; IDA PMID:2746375; IDA PMID:7548118; 4 more
- TXLNB (taxilin beta): located in, IDA PMID:10708594
- VIP (vasoactive intestinal peptide): located in, TAS PMID:12535623; IEA
- VMO1 (vitelline membrane outer layer 1 homolog): is active in, IBA | located in, IDA (part of seminal fluid) PMID:25086240; IEA
- WNT3A (Wnt family member 3A): is active in, IBA | located in, IDA PMID:17488271; IDA PMID:18037380; IEA
- YWHAZ (tyrosine 3-monooxygenase/tryptophan 5-monooxygenase activation protein zeta): located in, IDA (part of seminal fluid) PMID:25086240
- ZP3 (zona pellucida sperm-binding protein 3): located in, IDA PMID:10103002; IDA PMID:9780332; ISS

Genes annotated directly: is active in, IBA | located in, IEA; ISS (21):
WNT2B, WNT7B, F9, PTHLH, TGFB3, MIF, NGF, SPP1, PI15, GRP, LOX, CALCA, CCN3, WNT4, QSOX1, NICOL1, IGFBP2, IL6, INHBA, TGFB1, COLEC11

Genes annotated directly: is active in, IBA | located in, IEA (403):
LOC419276 LGI1 TCN2 CRPL2 TINAGL1 LOC428667 LYG3 NRG3 OLFM2 C8B CST7 THPO SPIA9 PRSS2 FRZB TG GDF6 SOST LOC418303 CPA2 CELA2A SXPH AvBD13 C1QTNF1 GAS6
CHRDL1 F10 LOC768614 PROZ AHSG CREG2 CATHB1 LOC107049127 AvBD5 WNT11B LOC424748 LOC107049069 GSN NRG2 MFGE8 C1R BMP8A FAM174C HEXB WNT6 PKDCCA APLN FLRT1 SPIA5 RSPO3
C1QTNF8 C1QTNF2 REN CLCF1 DKK2 CRISPLD1 SERPIND1 A0A8V0YIQ0 CXCL13L3 LOC418701 WISP1 SERPINB2 LOC768817 MASP1 FGF8 TNFSF11 IL8L1 WNT8B MASP2 LOC769726 OLFML2A PTX3 CCL29 FSTL1 CHRDL2
CCK GDF11 CFC1 PRRG4 SERPINA10 GZMA LIPH PAPPA WFIKKN2 BTC MST1 A0A8V0ZVA9 A0A8V0X186 FAM3C FGF19 CTSH OLFML2B AvBD4 IFNL3A PODN CLU CRHBP LOC101747860 OVALX MYDGF
EDN3 LOC422895 C1QL3 CBLIF LOC121106526 NMB HEXA WNT11 IL1B MSMP LOC395991 F12 GREM1 CFD FAM132A OLFML3 WFIKKN1 SERPINF2 IFNW1 OLFM4 C1QTNF7 CCLI8 F7 A0A8V0ZU57 PCSK2
NODAL CPA5 HABP2 EREG SCUBE1 C4 LOXL2 C1QTNF5 FGF23 C1QL2 A0A3Q2TUG5 CLUL1 SOSTDC1 LOC100859819 CPA1 LIPC CST3 FSTL3 SERPINE3 VWC2L BPIFCB GDNF FETUB EDN2 BMP10
F5 DHRSX KAZALD1 SERPINB10A IFNA3 FASLG WFDC2 GDF10 SCUBE2 TFPI PLG ORM1 P46157 NOG2 WNT8A KLK7 CATH2 FSHB C4A CBLN3 LIPG C1S STC2 GPLD1 NPY
A0A8V0X5B8 A0A8V0Y5K4 A0A8V0XYB6 LOC100858177 WNT5B CCDC3 CPZ MEP1B DKK3 CTSD RSPO4 SERPINC1 UMODL1 GCG LEFTY1 GAL MELTF LOC693258 FLRT2 CREG1 COL8A2 BMP7 SERPINA1 LIPI SPX
TNFAIP6 C1QTNF9B ASIP RNASET2 CSF3 IL5 CBLN2 PDGFD FGF3 IGFBP4 OLFML1 FAM3B GKN2 LOC112531842 SERPINB10B SFTPA2 PPT1 IL8L2 LOC107054567 WISP2 FAM20C PLTP SMOC2 LOC776018 SULF1
TECTB LOC107049250 LOC121107389 TAFA3 AGRP PRRG3 GLDN LOC100858629 SLIT1 ACHE C7 CCL31 TSHB CA6 C6 CTSB IGFBP7 AvBD14 SFRP2 IAPP ADMP FGF6 RNLS BMP15 NPPA
FGF4 EDA GPHB5 CHIA AvBD11 PROC FSTL5 GDF5 SULF2 VWC2 C1QTNF6 SERPINF1 CYR61 FGF10 BMP2 PROS1 A0A8V0ZXT9 SFTPA1 WFDC1 CPN1 OLFM3 GLIPR1L HBEGF FNDC5 LOC101751752
LOC121106432 PCMTD2 CRPL1 CHGB FAM3D PXDN SFRP5 C1QTNF4 MMP9 A0A8V0YIF6 CARTPT SCUBE3 LOC121106429 GHRL CILP MYOC A0A8V0Y5L9 A0A8V1A7P6 C1QTNF3 SERPINB1 SELENOP1 AVP CHRD CCLL33 CX3CL1
HRG CATH3 WNT9B CATH1 ADIPOQ PLA2G15 RSPO1 PNLIPRP1 IGSF10 SFRP4 IL22 IGFBP5 BMP6 GUSB BMP4 GIP OXT FGF9 SFRP1 SERPINB5 GDF9 PLAT CECR1 VEGFC FNDC4
LOXL4 PLBD1 INHBE SEMA4D TFPI2 CXCL13 ANPEP SMPD1 LOC112532694 IFNKL1 INHA LIF WNT2 ENPP2 TAFA4 SERPINB12 IL34 LOC100859272 AGT SPIA3 LOC428593 ARTN PI16 PLAU GLIPR1
CPXM1 GLIPR1L1 PCSK1 WIF1 CPB1 GDF15 NBL1 INHBB GPC1 AvBD1 MZB1 A0A8V0ZX27 ENPP1 CCL30B LYG4 C6orf58 CELA1 AMH CBLN1 A0A8V0ZWW0 CTGFL TPO LOC771362 LOC417741 RSPO2
E1C5R1 PRSS3 TLL2 A0A8V0ZTX9 AGGF1 RNPEP SMPDL3B IL26 DHH R3HDML C1QL1 DEFB4A SCG2 DBH C8A CPE SMPDL3A SELENOP2 Q90628 NOG FSTL4 POMC CHGA STC1 PCSK9
KLKB1 KNG1 LOC112532681

Genes annotated directly: located in, IEA; ISS (14):
- ANXA1 (annexin A1)
- APOB (apolipoprotein B)
- ARSK (arylsulfatase family member K)
- CETP (cholesteryl ester transfer protein)
- COCH (cochlin)
- GHR (growth hormone receptor)
- HSP90AB1 (heat shock protein 90 alpha family class B member 1)
- LAMB1 (laminin subunit beta 1)
- MGAT4A (alpha-1,3-mannosyl-glycoprotein 4-beta-N-acetylglucosaminyltransferase A)
- PM20D1 (peptidase M20 domain containing 1)
- PSAP (prosaposin)
- SORL1 (sortilin related receptor 1)
- ST6GAL1 (ST6 beta-galactoside alpha-2,6-sialyltransferase 1)
- WNT1 (Wnt family member 1)

Genes annotated directly: located in, IEA (582):
A0A1D5PIR0, A0A8V0X6Y3, A0A8V0X8L8, A0A8V0X997, A0A8V0XA34, A0A8V0XA69, A0A8V0XA79, A0A8V0XA97, A0A8V0XAD3, A0A8V0XCF9, A0A8V0XDT2, A0A8V0XE11, A0A8V0XE86, A0A8V0XE96, A0A8V0XGU7, A0A8V0XH58, A0A8V0XI19, A0A8V0XJY0, A0A8V0XKS3, A0A8V0XKX6, A0A8V0XKY1, A0A8V0XL67, A0A8V0XL71, A0A8V0XL81, A0A8V0XMR8,
A0A8V0XQY2, A0A8V0XVQ3, A0A8V0XYT6, A0A8V0XYT9, A0A8V0Y5Z7, A0A8V0Y6T1, A0A8V0YCC8, A0A8V0YEM6, A0A8V0YK29, A0A8V0YM38, A0A8V0YTG5, A0A8V0YTH9, A0A8V0YVQ4, A0A8V0ZHG0, A0A8V0ZLT6, A0A8V0ZPQ0, A0A8V0ZRG3, A0A8V0ZRJ7, A0A8V0ZRY6, A0A8V0ZUG4, A0A8V0ZXQ5, A0A8V0ZXR0, A0A8V0ZXR9, A0A8V0ZXT0, A0A8V0ZYR1,
A0A8V0ZZC5, A0A8V0ZZW0, A0A8V1A2P1, A0A8V1A2X7, A0A8V1A2Y7, A0A8V1A3P2, A0A8V1A3W0, A0A8V1A3X8, A0A8V1A3Y0, A0A8V1A609, A0A8V1A6B0, A0A8V1A6N8, A0A8V1A7S7, A0A8V1A8N0, A0A8V1AAQ1, A0A8V1AAU1, A0A8V1AAW8, A0A8V1AB17, A0A8V1AB54, A0A8V1ADW6, A0A8V1AHK9, A0A8V1AI14, A2M, A2ML1, A2ML2,
A2ML3, ABCB6, ACAN, ADAMTS13, ADAMTS15, ADAMTS20, ADAMTS4, ADAMTS5, ADAMTS9, ADAMTSL1, ADAMTSL2, ADAMTSL2L, ADAMTSL3, ADAMTSL5, ADGRB2, ADGRG1, ADM, ADM2, ADNP, AEBP1, AFP, AGA, AGR2, AMN, ANGPT1,
ANGPT2, ANGPT4, ANGPTL1, ANGPTL2, ANGPTL3, ANGPTL4, ANGPTL7, ANOS1, AOC1, APOA1BP, APOA2, APOA4, APOA5, APOC3, APOD, APOH, APOLD1, APOO, APP, ARSG, ASAH1, ATRN, AvBD12, AVD, AVDL,
AVR1, AVR2, AVR4, B2M, B3GAT1, BCAN, BCHE, BGLAPL, BMP3, BMP5, C1QBP, C1QC, C2, C5, C6orf120, C9orf72, CALR, CCBE1, CCDC103, CCDC126, CCDC39, CCDC40, CCL17, CCL19, CCL20,
CCL30A, CCL36, CCL4, CCL5, CCN2, CD109, CD14, CD163L, CD200R1A, CD44, CD63, CD74, CD9, CD93, CDH1, CEL, CEMIP, CGA, CHID1, CHST4, CHSY1, CLEC18, CLEC3B, CLPS, CNP,
CNP1, CNP3, COL1A1, COL1A2, COL20A1, COL22A1, COL25A1, COL26A1, COL28A1, COL2A1, COL4A1, COL4A2, COL4A3, COL4A4, COL4A5, COL4A6, COL5A1, COL5A2, COL6A1, COL6A6, COL8A1, COMP, COPA, CORIN, CP,
CPAMD8, CPB2, CPQ, CPXM2, CRB2, CRELD2, CRH, CRIM1, CRISP2, CRISPLD2, CRLF1, CRTAP, CRY2, CSTA, CTAGE1, CTHRC1, CTSZ, CXCL12, CXCL13L1, CXCL14, CXCL21, CXCL8, CYB5D2, DAG1, DAO,
DHRS11, DIPK2A, DIPK2B, DKK4, DLK1, DNAAF2, DNAJC9, DNASE1L2, DNASE2B, DPP4, DPP7, DPT, DSG2, ECRG4, EDN1, EFEMP1, EMID1, EMILIN2, EMILIN3, ENDOU, ENOX1, ENOX2, ENPP3, ENPP6, ENTPD6,
EPDR1, EPHB2, ERAP1, ERBB3, ERO1A, ESM1, F13A1, F2, F3, FAM237A, FAP, FBLN1, FBLN2, FBLN5, FBLN7, FBN1, FBN2, FCN2, FGF18, FGFBP1, FGFBP2, FGG, FGL1A, FGL1B, FIBIN,
FLT1, FUCA2, FURIN, GALNT2, GC, GDF3, GGH, GHRH, GKN1, GLA, GLIPR2, GNPTG, GPX3, GREM2, GUCA2B, HEPH, HHIP, HHIPL1, HMCN1, HMGB1, HPX, HSD11B1L, HSPD1, HSPH1, HTRA1,
HTRA3, HYAL1, HYAL6, IBSP, IDE, IFI30, IFI35, IGFALS, IGFBP1, IL12A, IL12B2, IL13, IL16, IL17A, IL17F, IL1RL2, IL2, IL21, IL23A, IL33R, IL4, IL4I1, IL6R, IL7, ISM1,
ISM2, ITGBL1, ITIH2, ITIH3, ITIH5, ITIH6, ITM2B, JAG2, JAM3, JCHAIN, KIT, KITLG, LAG3, LAMA1, LAMA5, LAMP2, LGI2, LGMN, LIFR, LMAN2, LOC100858647, LOC100858942, LOC101749216, LOC101749502, LOC101749628,
LOC101751669, LOC101752065, LOC107049570, LOC107050717, LOC107053766, LOC107054855, LOC112531347, LOC121106428, LOC121107581, LOC121107687, LOC121108177, LOC121108602, LOC121108631, LOC121110414, LOC121111891, LOC121113258, LOC396365, LOC416696, LOC423605, LOC423719, LOC424167, LOC424199, LOC425470, LOC425940, LOC426220,
LOC427416, LOC427816, LOXL1, LOXL3, LRRC17, LRRC6, LY86, MAN2A1, MAN2B2, MANF, MATN1, MATN2, MATN3, MATN4, MBTPS1, MDK, MEGF6, MERTK, METRN, METRNL, MFAP2, MFAP5, MGAT5, MGP, MISO1,
MLN, MMEL1, MMRN2, MRPS26, MSLN, MSMB, MTCL1, MUC5AC, MXRA5, NAMPTP1, NCAN, NDNF, NDP, NLRP3, NMU, NPC1, NPS, NRP1, NSUN2, NTF3, NTL, NTN3, NTS, NUCB2, NXPH1,
NXPH2, NXPH3, OBSCN, OC90, OFD1, OTOG, OTOGL, OVOS4A, OVS4B, P19851, P20740, P80389, P81476, P83308, PAMR1, PAPLN, PCDH12, PCOLCE2, PCSK5, PCSK6, PDDC1, PDGFA, PDGFRL, PDIA3, PDIA4,
PDIA6, PDYN, PDZD2, PECAM1, PENK, PGB, PIBF1, PIGR, PINLYP, PLA1A, PLA2G10, PLA2G10L, PLA2G12A, PLA2G12B, PLA2G2A, PLA2G2E, PLA2G5, PLA2G7, PLA2R1, PNLIPRP3, PNOC, PPIA, PRADC1, PRF1, PRG4,
PRL2, PROCA1, PROK1, PROK2, PRRG1, PRSS12, PRSS23, PRSS35, PRSS55, PTGDS, PTPRZ1, QPCT, RARRES2, RCJMB04_5l6, RLN3, RNP, RSFR, S100A4, SAA, SCARI94, SCG3, SCG5, SCPEP1, SDC1, SDF2,
SEMA3B, SEMA3F, SEMA3G, SERPINE2, SERPING1, SERPINH1, SLIT2, SLIT3, SMPD3, SNCA, SOD3, SOGA1, SOGA3, SPAG17, SPARC, SPARCL1, SPIA4, SPINK2, SPINK4, SPINT4, SPOCK1, SPP2, SRPX2, SSPO, SST7,
ST14, ST3GAL1, ST3GAL2, ST8SIA4, SVBP, SVEP1, TAC1, TBC1D15, TCTN1, TECTA, TEK, TFRC, TGFBI, THBD, THBS1, THBS2, THBS4, TIMP2, TIMP4, TMEM98, TMPRSS11F, TMPRSS2, TMPRSS6, TNC, TNFRSF11B,
TNFRSF6B, TNN, TNR, TREM2, TRH, TUB, UCN3, USH2A, UTP11, UTS2, UTS2B, VASH1, VASN, VCAN, VEGFD, VSTM2A, VSTM2L, VSTM4, VWA1, VWA2, VWCE, VWF, WNT10A, WNT16, WNT3,
WNT5A, WNT7A, XYLT1, XYLT2, ZPAX, ZPBP1, ZPBP2

Genes annotated directly: is active in, IBA (146):
A0A8V0X4N5, A0A8V0ZUU8, MHCY55, CLEC3A, NID2, A0A8V0ZHB8, NELL1, MHCY48, BRICD5, MHCY57, MHCY59, ENG, H2BC35, CSMD3, CPM, OMD, AMY1A, CTSS, A0A8V0XLL9, PGLYRP2, LOC423176, LOC420160, P15979, PRELP, FAM151BL,
A0A8V0X2V5, MHCY63, A0A8V0YK80, MHCY15, FGF20, A0A1D5PL70, CTSK, XDH, MHCY11, GZMK, GPC4, H2B-I, UMOD, LOC424300, LOC100858579, ADGRL2, VEGFA, LOC429249, A0A8V0WZL7, MHCY4, BGN, CD1F, LVRN, BTD, MHCY60,
CSF1, APOF, CUZD1, ENPEP, PAM, QSOX2, LXN, MMP28, LOC107051160, FAM20A, FZD10, GZMM, A0A8V0Y9M0, CTSC, MMP24, PAPPA2, LPO, DCN, GPC5, MEP1A, SMOC1, CPA6, ACE, MMP15, FGF16,
GPC3, AMY2A, PKDCCB, CILP2, FZD9, CTSG, LOC101750376, OIT3, PROCR, NPEPPS, LOC428867, DDTL, FMOD, MMP13, A0A8V0X504, CTSO, VWDE, LUM, ACTG2, CHIA-M31, FAM20CL, TINAG, LOC121110182, MHCY46, MHCY58,
MHCY65, S100A14, A0A8V0Y120, FUT6, SCARI82, MMP11, SCARI80, R4GLT1, TRHDE, EPX, MMP16, BF1, PLBD2, A0A8V1AA90, H2BC38, LOC100857883, HIST1H2B5L, CELA3B, SELE, CFH, H2B-VII, MMP7, A0A8V0Z537, MOXD1, MMP23A,
KERA, PRSS57, EPCAM, A0A8V0XCR2, MMP17, HGF, ACTA2, A0A8V0XHA9, A0A8V0X510, PGF, LOC426093, CPO, ADAM9, A0A8V0XH48, CD1G, SELP, A0A8V0XBZ9, GPC2, HOMER3, CPD, COL6A3

Genes annotated directly: is active in, IEA | located in, IEA (11):
HPSE, MMRN1, ALKAL2, NRG4, IL12B, A0A8V0XIK0, NPPC, ADCYAP1, EGF, NPVF, LGALS3

Genes annotated directly: located in, TAS; IEA (5):
- C1QB (complement C1q B chain)
- CFI (complement factor I)
- COL10A1 (collagen type X alpha 1)
- COL3A1 (collagen type III alpha 1 chain)
- P81475

Genes annotated directly: is active in, IEA (5):
- ANKH (ANKH inorganic pyrophosphate transport regulator)
- CNDP1 (carnosine dipeptidase 1)
- PREP (prolyl endopeptidase)
- ABCC6 (ATP binding cassette subfamily C member 6)
- PRCP (prolylcarboxypeptidase)

Genes annotated directly: located in, IEA | is active in, IBA (9):
- AvBD3 (avian beta-defensin 3)
- AvBD6 (avian beta-defensin 6)
- AvBD7 (avian beta-defensin 7)
- AvBD8 (avian beta-defensin 8)
- GDF2 (growth differentiation factor 2)
- PON1 (paraoxonase 1)
- SST1 (somatostatin 1)
- TLL1 (tolloid like 1)
- TWSG1 (twisted gastrulation BMP signaling modulator 1)

Genes annotated directly: located in, IEA; ISS | is active in, IBA (4):
- IL18 (interleukin 18)
- COLEC10 (collectin subfamily member 10)
- WNT9A (Wnt family member 9A)
- PYY (pancreatic polypeptide)

Genes annotated directly: is active in, IBA; IEA | located in, IEA (8):
- NRTN (neurturin)
- LOC107055197 (uncharacterized LOC107055197)
- TGFA (transforming growth factor alpha)
- TNFSF10 (tumor necrosis factor superfamily member 10)
- NRG1 (neuregulin 1)
- IL15 (interleukin 15)
- S100B (S100 calcium binding protein B)
- OSTN (osteocrin)

Genes annotated directly: is active in, IBA | located in, ISS; IEA (8):
- BDNF (brain derived neurotrophic factor)
- CD40LG (CD40 ligand)
- LPL (lipoprotein lipase)
- CTSL2 (cathepsin L2)
- PTN (pleiotrophin)
- PDGFC (platelet derived growth factor C)
- FLRT3 (fibronectin leucine rich transmembrane protein 3)
- FGF1 (fibroblast growth factor 1)

Genes annotated directly: located in, ISS; IEA (9):
- DNASE1 (deoxyribonuclease 1)
- PGRMC1 (progesterone receptor membrane component 1)
- YBX1 (Y-box binding protein 1)
- ENTPD5 (ectonucleoside triphosphate diphosphohydrolase 5)
- TXN (thioredoxin)
- RNASE6 (ribonuclease A family member k6)
- HMGB2 (high mobility group box 2)
- P19850
- NTN1 (netrin 1)

Further genes annotated to more specific terms (200):
A0A8V0X8P6, A0A8V0XEJ0, A0A8V0XEJ5, A0A8V0Y7C6, A0A8V0Z362, A0A8V0Z4D6, A0A8V0ZAN4, A0A8V0ZJ05, A0A8V0ZN40, A0A8V0ZNN7, A0A8V0ZQJ6, A0A8V1A453, A0A8V1A5B4, A0A8V1AKH8, ACY1, ADAMTS1, ADAMTS10, ADAMTS12, ADAMTS14, ADAMTS17, ADAMTS18, ADAMTS19, ADAMTS2, ADAMTS6, ADAMTS7,
ADAMTS8, ADGRB3, AGO2, ALDH1A1, ALDOB, ALPL, ANGPT1L, ANGPTL5, ANXA2, AP3D1, APOV1, AQP1, AQP2, ARC, ARRDC1, ARRDC4, BLOC1S5, BLOC1S6, C22orf39, CA4, CASK, CCDC80, CD151, CD47, CD81,
CDH8, CHADL, CLIC3, COL12A1, COL14A1, COL15A1, COL16A1, COL17A1, COL18A1, COL19A1, COL1A4, COL21A1, COL24A1, COL27A1, COL6A2, COL7A1, COL9A1, COL9A2, COL9A3, COLEC12, CRELD1, CRLF2, CRYAA, CSPG4, CUBN,
DICER1, DLG1, ECM2, EFNA5, EGFL6, EGFLAM, ELN, ENTPD2, EPCIP, EPYC, FBN3, FCN3, FGL2, FRAS1, FREM1, FREM2, FRRS1, FZD4, GFOD2, GLG1, GPC6, GPRC5A, GPRC5B, GPRC5C, HAPLN1,
HAPLN2, HAPLN4, HAS2, HAS3, HEXDC, HSD17B12, HSPA4, HSPA8, HSPG2, IMPG1, IMPG2, ITGA1, ITGA2B, ITGA6, LAMA2, LAMA3, LAMA4, LAMB2, LAMB3, LAMB4, LAMC1, LAMC2, LAMC3, LOC100857892, LOC101748153,
LOC101749214, LOC112530086, LOC112532477, LOC424473, LOC428421, LOC430700, LRIT1, LTBP1, LTBP2, MFAP1, MMP1, MMP10, MMP27, MRC2, MRC3, MRC4, MRC5, NAGLU, NID1, NTN4, NTN4L, NYX, O93526, OGN, OPTC,
P3H2, PCYOX1, PHOSPHO1, PKD1, PKHD1, PLOD1, PLOD2, PMEL, POSTN, PRNP, PROM1, PROM1L, PROM2, Q01636, RAB11A, RAP2B, RBP4L, RELL2, RNH1, SCNN1A, SCNN1B, SCNN1G, SDCBP, SEL1L, SERAC1,
SLC11A2, SLC12A1, SLC12A3, SLC26A4, SLC30A3, SLC9A3, SNED1, SNX18, SPOCK2, SPOCK3, SPON1, SPON2, SYT4, TFIP11, TGFBR2, TGM2, TGM4, THSD4, TIMP3, TOLLIP, VIT, XPNPEP2, ZP1, ZP2, ZP3L2

GO term: extracellular region
The space external to the outermost structure of a cell. For cells without external protective or external encapsulating structures this refers to space outside of the plasma membrane. This term covers the host cell environment outside an intracellular parasite.
Identifier: GO:0005576
Synonyms: extracellular
Parent terms: is a cellular anatomical structure
Child terms with annotated genes: external encapsulating structure (322); hyaluranon cable (2); synaptic cleft (20); extracellular organelle (74); mucus layer (1); blood microparticle (1); extracellular protein-containing complex (85)
